Experiment (factor, cell type, genome): CTCF HCT116 HG19
Species: Homo sapiens
Database: ChEA3, ENCODE ChIP-seq library
Content: genes bound by the factor in one ENCODE ChIP-seq experiment

Putative targets (2838):
CA13, MMAA, ERMN, NYAP1, SYCP2L, LHPP, HSBP1L1, RAB21, RAB13, ORC2, IGFBP6, TUBBP5, RRP1, WDR6, NUP43, U2AF2, EXD3, XKR8, OSBPL3, EFNB1, EPHX1, PITPNC1, MBTPS1, RNF41, SCAP,
CYRIB, SPIN1, CAPN5, ADCK5, FMNL3, CCDC110, RINT1, FOXA1, LRIF1, JADE1, HTR1E, NANOS2, INHBE, GBX1, CCDC144A, NXN, PCDHGA11, HS3ST1, NKD2, PSMD3, CHCHD5, GMIP, TMEM192, SLC6A17, KCNA2,
UBFD1, MIR3663, IRAG1-AS1, WDR25, PKIG, VPS36, SLAIN2, THAP2, PCDHB17P, TSPAN16, BCL7C, MOB3B, LPGAT1, NCEH1, RPS3A, TBC1D4, TTC22, TLR3, KISS1R, MED20, STAMBP, CCDC6, GJD3, COQ10B, MYL9,
H3-3A, IFI6, SCGB2A1, RMRP, BNIP2, MIEN1, FNTB, PPP1R3B, BMF, TMEM51, PSMC3IP, HYAL3, D2HGDH, E2F1, SNAI3, COG3, MIR1260B, MIR29B1, MIR1181, RPL15, SLC25A4, ZNF3, CARMIL2, GFER, POLR2D,
EMID1, ARMCX5, SERPINE2, AGBL3, TM4SF18, GNAS, IER3, BRF2, LDAF1, COL1A1, SMARCC2, ARMC5, METTL25B, DNER, TRIM3, NDUFB11, PCP4, NPPA-AS1, COQ10A, SLC25A18, TRIM5, DTX4, STIM2, PSD3, LRAT,
FAM131C, PRDX5, TBX3, MTDH, RNASE8, CRY1, MSH3, ELMO3, ACSM1, RHOT2, MIR4638, MELTF, IER2, RASD1, ACAT1, HES7, MRPS30, NEK5, FBXO34, TLR10, ATOSB, SVIL, NCK1, ADAMTS7, VTRNA1-2,
CNTFR, EARS2, DHRS13, KIAA1328, PSMD9, ANK3, ATP7A, POLR2J4, LYRM4, SPO11, MIR1225, CEP120, AMHR2, ADNP, FRG1, PPM1G, GAA, LHX2, MAP2K1, EDN2, P4HA3, SYNPO2, HADHB, PCDH1, KCTD14,
PIR, ATM, LINC00475, SPRY2, KMT2E-AS1, FAM171A2, AMIGO3, GAPVD1, DDX18, CCPG1, SPATA2L, DHX8, VDR, USP2, ZNF282, C1QC, BCR, INSYN2B, U2AF1, YME1L1, SLC16A9, EHD2, PKHD1, PRSS30P, TOMM6,
MIR4677, TTC7B, NEMF, CILK1, CSPP1, IFI27L2, EEF1D, CFLAR-AS1, SMYD5, EML2, RPL10L, CAPNS1, LRP11, SNHG7, WRAP73, GJB4, KCTD6, TMEM201, NOP10, OPTN, PUS7L, ERMP1, NR6A1, PARP1, PDGFD,
GHITM, SLC16A14, ARMC10, CAPZA2, SYS1-DBNDD2, NPNT, MYBL1, NFKB2, HAUS6, FGFR4, RNLS, MAP6D1, MAP4K5, CEP126, ITPK1, CAB39, CBLL1, RPL36A, PDS5A, GALNT16, UBXN4, DDX50, WDR19, CORO1C, DDX11L10,
R3HCC1, PIP5K1A, TGM2, CETN4P, THAP8, ATP5ME, MAP3K15, DNAJC11, CD160, SOCS1, SNORA17A, BICDL3P, NFATC4, RAB24, RPL5, COMMD5, PENK, SLC14A2, TMEM52, GLIS2, H4C3, XDH, MICAL1, STAT6, CEP104,
SUFU, DNAH7, GDPD1, NR2C1, HS3ST3B1, TIGD5, EOMES, KLHDC10, RAB6A, COL27A1, BOLA3-DT, INSL6, METTL2A, RPL26L1, FOXD2, AP3M2, ZC3H12C, ISLR2, HIBCH, CTCFL, USF2, OVCA2, EIF4EBP3, SDHA, TMEM221,
SRXN1, WFDC10A, SLC14A1, FARS2, MKS1, ZNF280B, POPDC1, MIR320B1, FOXS1, SMTNL2, UBL7, INSIG2, PPP1R37, OMA1, COMTD1, CASP10, RNF215, TMEM272, SLC20A1, PPA2, KRTCAP3, NKIRAS1, TMEM141, SLC33A2, LINC00466,
TCAM1P, TMEM63A, PLEKHG2, PCDHGB1, AANAT, TRIM13, RCAN2, KRTAP5-5, ENTPD6, FXR1, GRPR, DHTKD1, DGCR5, PCDHGA4, ZBTB45, RHOC, NDUFAB1, GTPBP10, IARS1, RPP14, WDR62, SCAF11, RSAD1, PPP4R1, PAX9,
STEAP1B, AAAS, RBL1, GUCY2EP, LIN7B, SFR1, BIRC3, RAB1A, APBB2, FAM225B, SMPDL3B, HASPIN, ANKRD13B, EML3, EME2, RIGI, TNFSF12, EPB41L4B, RAVER2, NRP2, RGMA, CEBPE, FAM124A, ZNF341, GATAD2B,
IKBKE, SULF2, RNF24, COL21A1, CALHM5, KIRREL1, FUCA1, KLK10, LANCL2, CEACAM1, LIX1, ANKRD2, CC2D1B, SCN2A, SNRK, ETFDH, PRSS48, TSSK6, ZBTB34, ALG10B, PRELID1, SOS1, CNNM3, COL6A4P1, PGBD2,
TAF1C, FADS1, P4HA2, ZC3H12D, HIVEP3, KCNT1, IER3IP1, LMBRD1, TMCO1, TPST1, TK1, CATSPERG, AGFG1, MIR4784, NECAB2, PSMD1, GDF1, TEN1-CDK3, DAZAP2, EMP2, USP21, RALGAPB, BHLHE23, CDK2AP2, CREB5,
THRAP3, IGFBP3, HYCC1, GRK2, NDUFC1, CACNG7, RFFL, CXCR1, FAM201A, VTI1A, RGMB, ELOF1, MIR3130-1, CCL1, ARL4A, HM13, NUDT15, DUSP23, FAM3C, ARSK, IL6R, CNNM2, PPP6R2, POMT2, METTL2B,
RPS20, BHLHE40, TYSND1, TMEM65, SPECC1, ASNSD1, CWC27, IGFBP5, PALM3, MLLT11, VEGFA, EXD1, TNFRSF11A, TOR2A, ZBTB42, ZFP36L1, RELT, CDKN2B, TREX1, ATG16L1, SPTB, COL1A2, MAP7, RIIAD1, RAPGEF3,
DOP1A, SCAI, QDPR, FIBP, GATA6, BEST1, STXBP3, SYCE3, RETREG3, ANXA7, MS4A15, PTPRE, ZNF212, CPZ, POLR2J3, LTBP2, OLFM2, SIRT3, SLC30A5, SNX16, SLC7A5, LRRC71, SUMF2, DCTPP1, ZNF33A,
EIF3F, EPHB1, TMEM106C, MCF2L, DPP8, ZDHHC18, FES, PRPF40A, BTBD7, ZNF511, SEC61A2, ALG10, COL14A1, SPOCD1, PTPRK, NME1-NME2, NSG2, ZDHHC8BP, ANKRD36B, NBN, IL27, ABCA2, MRPL23, SATB2, PKN3,
CPNE7, PLPP6, PTGER1, GOSR1, ARHGEF40, IDH1, AHSG, DGKD, RGS3, MPZL2, DNMBP, RUBCN, UBE2Q2P1, CIB2, ARMCX5-GPRASP2, CUL5, FAM171A1, SCRN2, CRACR2A, ZBTB33, IL1RAP, WNT7A, FAM91A1, CHRNB1, TMT1B,
VPS25, RPL32, PFDN4, NDUFB10, MCIDAS, PIN1, RPIA, CPNE8, MED25, TPGS1, LMBR1L, EEF2, ARID5A, ZNF425, CD24, ANGPT2, BARX2, ZFAND4, RGS6, UTP6, PAH, PIH1D1, SLCO3A1, RARS1, CTDSP1,
STXBP2, CEBPD, CHAC2, PCDHA13, MYO10, NSMCE4A, MATN2, MIR4709, CTHRC1, MDP1, AP4E1, ANKRD20A3P, STEAP1, SEMA6B, YLPM1, FAM133B, NABP2, GSE1, AXIN1, ST8SIA2, EIF2S1, SGCE, PRSS50, ANKRD20A5P, COIL,
GUSBP4, DYNLT2, TLCD1, MARCHF7, ATP1B3, ZNF674, LRRK1, PRND, MLF2, BCS1L, GPR3, FZD5, TOMM40L, SLC48A1, MTMR9, SOCS3, KAT2B, SRP9, MARCHF2, P4HA1, TMEM105, SAMD5, MIR449B, RAMP1, EMC9,
ZC3H10, CLPB, MIR184, TNFAIP3, PCDHGA10, MORN4, EXOG, RBFA, CCDC83, TNIP2, SLC35E4, BTBD18, HIC1, CEBPB, SNORD1C, ANKLE2, PXN, RGL1, TNIK, SLC35B4, TRAM1, PCDHGA2, INO80D, STN1, FGF7,
INPP5E, FRK, ADPGK, NDST3, CRH, CCDC71L, ADPRS, RNF214, ARHGEF17, IPO13, ITGA9, IFIH1, MIR129-1, SPG11, CTPS1, PPARD, TMEM44, PCDHA11, H6PD, SIPA1, WNK1, AFDN, ZNF691, CLDN6, ARV1,
FRS3, FDX1, ISCU, PTGR1, DIP2B, TSFM, MAN2C1, SLC26A2, COX6A1, CD300LG, FAM66B, CEMIP2, SEC24B, KIFBP, REV1, ACOT11, KIF14, ACSS2, TXNRD1, PIP5K1C, SRRM3, UNC45A, ACP2, PRKCG, COPS4,
PPIL6, HOXA5, CLEC11A, TGFB1, RRH, FAM199X, HYCC2, MGAT2, PIERCE2, RAB11FIP2, CD80, GRB2, CFAP184, MIR22, TTLL11, IFNG, FGF18, HBEGF, PABPC4, CASTOR1, CHD9, TRPC4AP, BCL2L1, OAT, CDK3,
CISH, ALKBH8, SECISBP2L, PRICKLE4, UTP25, PLK2, TRIM47, PCBP2, FGFBP2, MAP3K20, KIF3A, CLU, CT62, CPE, UCHL3, CGRRF1, ANKRD30BL, BPTF, CALCA, LRRC58, APBA3, FGFBP3, GIMAP8, HAX1, GADD45B,
ANP32B, MALL, SLC61A1, DEDD, CELF1, ZNRF1, KRTCAP2, MRPL42, HOOK2, TMEM116, TSPAN6, TMEM219, XPR1, NAA80, KCNH4, MCM10, B3GALNT2, KGD4, RNF224, MECOM, SEC62, CASP2, B3GALT4, SPATA41, FAM76A,
PON3, TTYH1, IQGAP2, LRRTM3, MIR942, MED4, FAM225A, MAT2B, SLC17A7, CYB561, CHST11, HYAL2, UBA6-DT, APEH, VPS13D, H2AC25, NPM3, ADSS2, UBE2Q1, GNPTAB, FRMD6-AS1, ODAD3, NPBWR1, CCDC80, NFE2L3,
LENG1, SPHK1, FAM8A1, DAB2, USP47, ZCCHC4, AGAP2, FAM234A, GAMT, BACE2, ATP8B3, SNHG11, TNIP3, GDF5, TSC22D2, EDAR, OPN5, FBXO43, NDUFAF4, SYT17, TGOLN2, DTWD2, COG1, SNORA17B, TMED1,
TM7SF2, POLR2H, NEK8, CIAO3, LPCAT4, TP53RK, ELAPOR2, ZBTB39, LINC00229, P4HTM, GHR, TIMP2, NDUFB3, SLC22A11, ZNF268, ABHD8, NOL11, MMP10, FAM171B, MPC1, GDPD2, FAM111A, SNORA13, ALDH5A1, SEPTIN9,
CAMK2D, TDP2, SMOC1, SLC25A22, CCDC63, TTC19, SRCIN1, TRAM2, UBR7, FYN, SRM, PARP14, GSTP1, PPL, ADRA2A, MYL6, ARHGAP22, PUM2, BLTP2, TSEN54, MIR138-1, FRA10AC1, MIR3648-1, SPATA20, LIN9,
CA11, ESS2, PSMD11, VKORC1, EVPL, WNT11, KIFC2, GOT2, TOX4, CTDSPL2, ACBD7, STK4, LPIN3, MAP3K5, RABEP1, BOLA3, CARM1, TUBGCP6, ABTB2, MAFA, MDC1, CXCR5, PEG10, SEC31B, BIRC2,
TMEM179B, QRFP, ERLIN2, FBXO28, PRSS12, MIR1238, SNORA71D, CDKN2B-AS1, AHNAK2, FAM89B, SLC36A1, SUOX, ANKRD36, MIR3185, CDC73, NR4A1, SOX9, ASB16, SNORD115-47, HOMER3, CRBN, SLC31A2, PRAC2, MCM3AP-AS1, HNRNPK,
UPK2, CES3, GCG, PPP2CB, MAPK8IP3, FABP5, GPAT4, SARS2, ZNF185, UBTD2, TMCO6, SH3KBP1, DDX11L2, NT5C, ZNF665, ABCA10, STX11, SIDT2, MUS81, IL12A, FAT1, ADAMTS17, TCERG1, NME1, HEBP2,
PRDM8, TPD52L1, AOC2, NUDT22, COXFA4L2, PARP16, SH3BGRL3, NFKBIL1, SSBP1, FLRT3, MMP17, SLIT3, MIR26A1, PTGS2, OSGEPL1, IRGM, FKBP3, SYNJ2, RBM10, LINC02389, PCDHB5, RGS9, ISG20, FAF2, PTK2,
SLC4A8, RBM19, CRYM, PDSS2, PXK, HAO2, KCNH1, CRB2, KCTD18, NPSR1-AS1, DIAPH1, UBE2L6, RPL26, TAS2R38, MRPL11, TPH2, HTR7, MIR3939, INKA1, SPEF1, RALGAPA1, RHCG, AMZ1, NCOA3, ZNF843,
TMED3, NPFF, AP4B1, CACNA1S, ARL6IP6, ZNF417, TBX6, ASAP3, GAB3, ZNF706, DEF8, CHST2, ZDHHC5, BAG1, ZNF114, FAM66C, HSD3B7, DEK, ARL8B, FITM2, SNORD111B, RAPGEF6, PLSCR3, ELMOD2, CAMK1D,
CTSO, EHD3, HOXC10, LOXHD1, BANK1, WNT1, PLPP3, ALG5, PCYT2, DMC1, ZRANB2, TLL2, FRAS1, MAMLD1, PEX5, KIZ, RAI1, SNX18, MAP2, RET, MIR130A, MARCHF5, APOE, P2RX4, FNDC5,
WIPF2, TP53I11, CAPN1, BAMBI, UCHL5, ZNF684, ARSA, C2CD5, CDAN1, MIR1322, CD55, ASB6, RPS19, VESTAR, CT45A1, BYSL, SHC4, MIR769, ASB8, HPX, MAGEB2, RGPD8, MRPL17, TP53I3, LAMC2,
ZBED11, DNAJB2, LGI4, MRPL58, FYTTD1, AIF1L, AFF1, CYP27B1, DYRK3, BTD, PRPF6, GMFB, AMFR, ERCC4, SYNM, KIAA0513, LEO1, GPR156, HIF1AN, LSM4, BRD7, ABHD5, ETS2, ARL2-SNX15, EP400,
ENOSF1, ZNF786, HINT3, ELN, COMMD2, COL9A2, MARCHF3, TMEM106A, DACT1, EIF5B, CCDC85A, BMP1, LRRC59, DCTN1, ZNF607, RNF39, CCDC144CP, EIF1B-AS1, PNPO, DLX2, ATP5MC2, FNDC1, HRK, RPL39L, WNT9A,
PSG6, RHOF, EPOR, GABPB2, SUPT7L, ARHGEF16, PCDHGA6, COX6C, PDRG1, GLIPR1L1, MIR3654, MIF4GD, HCN3, MIR4664, UNC5B, KHNYN, MIR1247, BCAR3, WDR38, TMEM170A, SRSF4, CCDC90B, CDK17, SRGAP3, BEST4,
SPATA17, PAK6, TPR, AKR1B1, LINC00254, POLH, CDC37, UST, SBK2, RNU4ATAC, OTUD3, ZNF611, HNF1A-AS1, CXADR, RNF135, PSMB7, AMDHD1, NAPA, ROR1, TRAPPC3, NDUFB7, RMI1, SH3GLB1, EIF2S3, TDRD12,
NSMCE1, DDX21, BRAT1, ZNF771, LINC00523, KIF9-AS1, GPR37L1, CHMP5, PANK2, MORC2-AS1, PCDHA2, FLNB, RSPH6A, RAC3, POU2F2, ZNHIT6, EXTL3, NBL1, IL6, CRLF3, RGS4, IGBP1, RPL11, API5, SLC16A11,
PCOTH, CNPY1, NETO2, PNPLA4, SNX10, CDC42EP2, SRSF9, PRSS35, CCDC149, RTN4RL1, PSMB4, TFIP11, PYGO2, NDUFA6, LPAR3, SEC14L1, CPNE4, STAM2, TGFA, EPHA4, HELQ, ZC3H7A, PELO, TRIM69, PCDHA4,
CABP1, NPPC, DACT3, POU6F1, IHH, FASN, MIR153-1, TTC21B, RRP9, RFESD, STX8, NHEJ1, HSD17B6, CDH24, MTX1, ANKRD18DP, CCZ1B, APOA5, CYP4V2, FAM50B, LMO1, GLTP, ST3GAL5, GCH1, MATCAP1,
ZNF772, TOLLIP, MATN4, ZNF346, MGAT4A, ZNF815P, TTC33, ACOT1, DGKA, SLC12A9, EGR1, RPL29, PTPRF, TSC2, METTL5, AFTPH, CDC25B, SKIL, SLC2A4, PES1, TMC7, RAB11A, HERC5, METTL21A, CSK,
POLR3G, DOCK8, BCO2, MAPKAPK3, IL36R, PRPF18, ANXA9, IKZF2, C1QBP, PCDHGB2, SNAR-G2, TMEM184A, TWSG1, GP2, YKT6, PPP1CB, PRKAB1, CCDC150, CS, MLLT10P1, TIMCC, DKK1, PCDHA8, BACE1, SHOC2,
ALDH7A1, DCXR, B3GLCT, BBS10, MRPS5, RUSC2, HPD, ABCA3, FGF19, ABCA17P, KLHDC9, DLL4, NMUR1, ANKRD10, ADAMTSL2, CCR10, PINX1, KBTBD13, PPP4R3B, TMEM208, DENND4B, HLCS, GFM1, TBC1D8, SSBP4,
AP2A2, HBQ1, SLC44A3, SCAMP1, DDX46, PCDHB3, DAPK3, SLC9A7, NTHL1, MYO7A, SPDL1, SLC43A2, GINS4, SORL1, MILIP, ST13P4, CAMTA2, CREM, LMOD3, KCNJ11, ECHDC2, FGF11, USP4, TRAPPC6A, LACTB2,
POPDC3, NRN1L, KIF22, FOXD2-AS1, POLR3A, PCDHA1, SNRPE, LCN10, SLC26A6, PLRG1, HAPLN2, POU2F1, RRAGB, GATB, RCOR2, CAB39L, ODAD1, PCGEM1, SLC30A1, GORASP2, ZNF555, STARD10, MIR4672, AKAP1, WSCD2,
RGPD5, TMC5, TAB1, ESPL1, PDK2, ANKK1, USPL1, XTBD1, MIR4695, KCNB1, HMSD, ZNF221, TNFRSF13C, CDK20, SPIRE1, MIR3960, ITGA1, PAG1, S100A9, RPL18A, DLGAP1-AS1, MIR4739, SH3RF1, HPS6, CARMIL1,
RUSC1-AS1, KIFAP3, CCDC59, ESYT1, TESK2, DTL, MIR449A, MAPK1, BDH2, GEMIN4, ANTXR1, SLC25A30, CATSPERD, VPS18, ECI1, CEP135, ZFTRAF1, ANKS6, DDX47, ZNF525, ZMYND10, ZBBX, ZNF767P, BICRA, VTRNA2-1,
RAB12, CERCAM, ZNF354A, MYBBP1A, DOC2GP, FSD1L, PLK1, TAFA2, ACTL8, MYLK4, PPP1R9A, PCDHB13, SNX7, DUSP18, ATP6V0D1, NCKIPSD, PCGF5, ZNF559, DHFR, SELL, PATZ1, KIF26B, SIK2, MARK2, GASK1B,
MTMR6, CPSF1, TCN2, PRICKLE3, PCDHGA12, HSPA4L, MREG, OLFML3, ZNF833P, ALCAM, FOXA3, CSNK2A2, FERMT3, ABCB10, ASF1B, MZT2B, HAPLN1, MS4A6E, MICAL2, TP53BP1, PKN1, GPRIN1, CNNM4, PLCB2, ADAT1,
TMEM95, PCDHGA9, UNC79, BAIAP2L1, H2AX, ARHGAP42, MIR29A, STK17A, TMBIM6, SNHG20, SLC18A1, PPY, ADRM1, NPR3, UNKL, KIF26A, TBC1D21, DPYSL5, UNC5CL, HDDC3, GDF15, LRP10, ARF5, SCN5A, TNFRSF14,
AARS2, ARHGEF2, NOXA1, EXT2, FAM32A, PRPF40B, ZSWIM7, ALOXE3, TCTN3, RPS4X, HES3, DEFB123, VPS13C, ARPC5, EPDR1, NTMT1, CISD3, SLC9A1, QSER1, MTCH2, PSTK, APOB, TRAPPC5, SLC25A38, ZFYVE16,
HOXA10, KHDC1, HSD17B7, NCKAP1, WRNIP1, ABLIM3, MAPK14, MARCHF9, SWAP70, PITPNM1, RABGGTA, PRAME, WDR70, DIRC3, CFAP58, SFN, SVIP, FIGLA, THRB, VIP, AGO2, CGB2, REXO2, NME9, LAMC3,
FMO4, PLXDC1, IFT46, DYNC2H1, SHTN1, KAT5, NMNAT1, ADAM17, PTDSS2, TIPARP, LRRC42, RABAC1, HACE1, CADPS2, XXYLT1, CT45A6, CD274, SRSF8, PLCD3, TTLL4, ABHD3, CDKN3, BBS5, NES, COMMD6,
EPHB3, NPY1R, DHRS7, NEDD4, PARM1, THBS1, CNOT10, NT5DC1, PMPCB, IRF9, RFC2, STK32B, NUBP2, FRMD5, ELOA2, ASB12, SACK1D, EPPIN-WFDC6, SNCG, PSMD6, ATN1, PSMD13, MIR1908, TMCO4, MDM2,
MRPL38, GRIN2C, CLTB, ROR2, IRAK4, GTF2F1, AGO1, RASGRP2, MIR615, ZNF702P, SCGB2A2, ZNF620, CYB5A, FGF8, ZNF280C, BEND6, RSPH3, OCRL, SYS1, ZNF814, TBX21, RPL23AP82, PAIP2, GPR160, APOA1,
RFK, PDCD11, TNR, TM7SF3, A2ML1, IGSF9, ALG13, PIGH, GRIN3B, MIR770, SRSF3, ZNF134, SCGB1C1, SRRM4, TAMM41, RBM4B, MRPL16, PTBP3, TP53, CENPN, ALKBH2, DDX6, LCN8, IMP3, APOO,
NOL7, SOST, ATL1, NEDD4L, FRMD3, RNF146, FBXL9P, PRMT3, CPEB3, DLX3, UBE4B, FGF1, FBXL8, LRWD1, DDX27, GALNT18, DNM1, NMU, USP32, GYG1, TUBGCP5, PTPN18, HMGB3P1, QTRT1, SAAL1,
RNF126, AHCY, KMO, KCTD15, SELENOM, TRPT1, SEMA3G, SSH2, DDX23, SLC27A4, NUDT17, EID2B, GLTPD2, FANCI, CCDC7, RBM15B, AHCYL1, DESI2, KRT20, ZNF554, USH1G, ANKRD52, PCNA, PLEKHJ1, ART4,
OXR1, CACNA1H, TBX1, MIR4505, MAGEA8, CENPS-CORT, MYC, NADK2, MOB1A, CASC2, ITPRIPL2, SLC39A8, SAT1, ATP12A, KLC2, ADCY4, FLT3LG, RETREG2, SLC26A10P, CSDE1, PRKAG1, CDC42SE1, POLR3E, LCOR, MED12L,
PSORS1C2, PGLYRP2, BTC, VEZT, MED17, NLE1, MRPS33, EIF5, TTC31, FXR2, FHOD3, CCDC144BP, VSTM2B, MT1DP, M6PR, APOBEC3B, TTC5, SPTSSB, VIRMA, ZMYM2, G3BP1, CDIPT, DRC12, ZNF559-ZNF177, TUBGCP2,
PCNX1, TSLIG3C, TMEM92, TRIM29, S1PR1, TLCD4-RWDD3, TGFB3, CXCL3, UBQLN4, DCLRE1B, SKIC3, CNKSR1, PALD1, MEI1, RBM39, CREG2, GSTZ1, BECN1, TLR5, LYRM2, TSHR, MB, TMEM161A, LMBR1, PIK3CA,
NXPH4, GDE1, ANKRD63, LPCAT3, YTHDF2, SNAI2, NSFL1C, PRDM1, ALKBH5, ANKRD20A4P, MAP2K7, ZNF746, NKX2-1, SOCS2, HADHA, SYNRG, ACOX1, PDE11A, CLDN1, MIR449C, NHS, FRG1BP, ROM1, LXN, TM2D3,
MACROH2A2, GREB1L, WNT7B, YBX2, SLC9A8, RHOT1, MIR3678, DRC2, NELFA, ATAD2B, IGFBP4, HFM1, CASP7, CCNL2, NCOA4, NECAP2, ITM2C, LY6K, MRPL4, MIR3158-2, SCARNA20, GPRC5B, CFAP52, SLC5A5, CAMLG,
KREMEN2, COX8C, STRADB, ARHGEF12, ZFP64, TPTE2P6, ZNF638, ENTPD7, CASKIN2, TDRKH, MRGPRF, SCNN1G, PTPN9, ACY1, LETM2, CRYBB2P1, ZNHIT2, LOH12CR2, TRPC7, EIF3G, SLC7A7, CYP1B1, GPER1, LRRC4C, MIR3613,
ALDH1B1, ADGRG3, OS9, PSG11, KIAA0040, ZNF34, SNORA52, ADAM15, CRYZ, WRAP53, MAPK1IP1L, HDAC10, MIR197, ABCA15P, MYL12A, RADIL, CASP6, FIBCD1, MRPL34, LINC00460, H2AZ2, VPS8, TNNI2, GCLM, STX16-NPEPL1,
COL26A1, CYB5R4, MIDN, BORCS5, KCNG3, MECR, FBXO42, ROCK1P1, MIR589, STAB2, SLC4A1AP, ACHE, IGF2, ALG3, RALGDS, COPS8, RNF141, PCDHB9, MIR663A, ABI1, FTCDNL1, AKAP8L, GYS1, MICAL3, RAB14,
ST18, GNAI3, GRIN2B, PIGV, B4GALNT1, MIR3130-2, SAMD10, UBA6, ELAVL3, SLC5A10, SLC25A51, ABCD4, ARHGAP40, STX10, MAP3K6, TNFSF12-TNFSF13, RPL38, NPR2, MEGF8, NOB1, ARTN, PTP4A2, GPR108, SMPD2, CYB561D1,
XPO5, DPH7, SLC60A2, PAIP1, GULP1, IZUMO4, HAPLN3, SMARCD1, CEACAM5, ZFC3H1, POLR3B, PRPSAP1, MYCL, EPRS1, ZNF551, TBC1D14, PLCL1, SCAF8, NUDT8, LINC00240, EP300, RNF7, RGS10, LINC00482, BRWD3,
SLC25A5-AS1, CXCL2, UQCRC1, FA2H, AQP3, UBE3D, ITGA10, SCAND1, MEAK7, TAFA3, NOM1, STX16, RPS29, ANKRD31, PLA2G4F, CD8A, CNOT4, GRAMD1C, PJA2, SP9, EPHA1, NEURL3, VMO1, CCBE1, CXCL12,
JUP, UTP3, CENPB, MYH7B, CNIH1, PRR14L, STAU2, PARP3, CNEP1R1, CEACAM6, BOD1L1, AQR, FJX1, SLC30A9, WDR18, STEAP2, NCOR1, CDK9, ALDH1A2, TMEM255B, GPATCH4, CCDC87, RPL36AL, SARAF, PRAC1,
PLXNB3, TTLL1, TADA2B, TMEM121, RNF43, SFTPA2, CEACAM8, PCDHGB7, MYSM1, MAST1, MIR4686, TRIM41, EXOSC6, BTBD17, HPCA, TEX264, HEYL, TAF1B, PDS5B, LINGO1, RTN4RL2, SH3GLB2, MAPK9, PHACTR4, INTS1,
TMBIM1, RNF123, PGAM1, KCTD12, ZBP1, TFEB, MIF, DDX10, FLVCR2, CITED2, LSM11, CHAF1A, MIR601, CACYBP, CALB2, CDKN2A, DBNDD1, RAB2B, TLR6, DHX34, DDOST, MZT2A, DCUN1D4, PIM1, SIRT4,
ZC3H13, MED23, WDR41, CTR9, PRKAB2, ATXN3, RAB3IP, ZC3H7B, TBPL1, SORCS2, STOML1, C1QL4, SMNDC1, LOXL1, MEST, SUDS3, TAS1R1, UTP23, ATXN7L3, STX3, TIPE2, ZNRD2, NXPH3, RPS26, GGACT,
RAB27A, TRAPPC12, POLR1F, MIR3925, N4BP2, ZEB1, CRKL, TOMM20L, SPEF2, DNMT3A, ANXA5, ZNF398, EIF4E2, PCDHAC1, COL13A1, SPINK2, ARMC12, FOXA2, PDE5A, RIF1, CHPF, THAP11, ALK, SLC37A1, ADRA1D,
CSF3, VAV2, SNX19, ACBD5, MYH10, ELOVL7, ALKBH4, RAB11FIP4, GPX8, IRAK2, WIF1, ABT1, INTS8, RPL10A, REPS1, ACBD4, FAM162A, DOCK6, GSS, SNX17, ARPC1A, TFAM, FEM1A, FGD6, RBM15,
FBXO6, CMTM4, RXFP3, NRTN, KLHDC8B, ADSS1, RPL36, KHK, RNF216, BICDL2, RUFY4, PIGC, PPP5C, RWDD3, KLHL22, ABCE1, PHLDA2, MAP1LC3C, P2RY13, CTXN1, HNRNPUL1, ZNF266, PCDHB7, CFAP73, GNAI1,
SPR, CLIC4, RASGEF1C, DNAAF2, HECW2, ARFGAP2, MTERF1, DLK2, NR2F1-AS1, EHD1, PCDHA10, SORT1, ABCC10, NPDC1, ITLN2, PPOX, GALK1, BOLL, MAP4K2, SPP1, TRADD, CBR4, BEND3, SLC35B2, GATAD1,
XYLB, GALNT14, SLC2A13, HACD1, GPATCH2, FCHO2, DAPK2, SNAR-I, DMAC2, THOC5, DIPK1A, SLC35B1, BCAS4, PTP4A1, RPS15, IL20, MIR145, TTC9B, PPDPF, MRPS12, ATP6V1D, RPL36A-HNRNPH2, RBM45, BTF3, MRGPRG,
COPZ1, HERC6, RBBP5, RASGRP1, BCRP2, SLC35F3, STAG2, ANKRD53, FHIP2A, INTS7, PHLDA1, CCR1, SLC25A42, CCDC142, RPP40, LRIG2, NLRX1, SLC6A6, RSL24D1, CHD1L, EPC1, H3P6, MYO1B, TMEM144, ARHGAP30,
RBPMS, ZNF251, PEAR1, PLEC, F5, TRIOBP, EPB41L4A-DT, HS1BP3, STK10, ADAMTS6, MIR1281, ANKRD20A2P, SGPL1, RERG, ART1, FXN, CELF5, MYLIP, DOCK5, GLIPR1L2, NAPB, GBA1LP, WDR89, CBLC, GPKOW,
CALHM2, KAZALD1, ZNF250, MAN2A2, SNRPD1, NHLRC1, LRCH1, WNT2B, PIGO, CSHL1, PSMF1, RCOR3, RSF1, SLC39A13, PARL, ESAM, SIK1, LZIC, IBA57, HACL1, TMTC2, ADRA1B, MOB1B, GAD1, GGA1,
MTOR, SPRYD7, ELAPOR1, MYO1D, NECTIN2, PCCB, CLCF1, RMDN1, JRK, TEN1, CBLN3, ATP5MK, INKA2, PLCB3, MRPS2, RAD51D, PPM1J, GDNF, LAMTOR1, AGAP2-AS1, RBPJL, NFU1, TEF, TRAF6, DUSP11,
ELOVL4, ZDHHC6, ZNF219, CERS1, TIGD1, NTRK2, MORF4L2, MYO18A, ANKLE1, EPB41L4A, DEF6, RBM46, TNFRSF21, SLC37A4, MINDY2, CEBPA, BBS12, EI24, RND3, MAN1A1, PHKG1, ARL6IP1, SREK1IP1, SNTA1, MIR614,
NAE1, SNAR-G1, AADAT, WFDC9, PEX10, PPIH, RPGR, HOXD12, LIMA1, MGAT5B, ACE, UBR2, EEF2K, ULK3, APP, HSD17B14, SLC30A4, CUX1, B3GAT2, POU2F3, LPAR1, POFUT3, SDC1, PEX26, DYNC1LI2,
PERP, HSPA2, RFT1, OAF, TMEM18, USP15, SRF, FIG4, KCNK15, SDHAP3, CASTOR3P, TPGS2, NOD1, EFHD1, XKR9, SLC25A48, RAB8A, DENND6B, PAGE4, SH3GL1, PCDHGA1, MIR4645, NEK1, MKNK2, TIPARP-AS1,
MACC1, TP53BP2, TOM1L1, PDGFRA, CGB1, HSD17B11, DTD1, CENPA, ZFYVE9, POLR2J, F2R, NAAA, H4C4, MAFB, MIR4253, WDR82, NOTUM, EGR2, RP9P, OTOP2, ABR, CCDC73, POLM, PCDH12, GALT,
PRKAA1, ESRP1, PXYLP1, MELTF-AS1, PAX2, KMT2B, ALAD, POLR2C, ATXN7L1, KDELR1, CALCB, SYT8, GADD45G, PPM1F, TDRD7, NOL9, PRSS21, ZNF761, TCP11, LATS2, EEIG2, OR2L13, MIR1245B, NFASC, CFAP251,
ZNF180, VTA1, ACOT13, RSBN1L, SCN3A, PREP, ANKRD18A, YJU2, PCTP, LUC7L2, TERC, SACK1H, PIEZO1, RNF144A, GGNBP1, RP9, ADCY5, EIF2B4, MAPT, EPB41L4A-AS1, ULBP3, CCDC127, EXOC5, MYD88, PRKCH,
COCH, INPP4B, RAD52, TMPO, GRIK4, WARS1, DET1, CLGN, IFT38, MND1, MIR100HG, NMB, AFMID, MBLAC2, CITED4, UBAC1, GUK1, GRM8, ZNF580, RNF216P1, FSTL4, MTHFD1L, P2RY1, PDE4A, BAK1,
PAN2, FLNA, TLCD3B, GUSBP5, CACNB3, CTCF, ZNF594, MRPL41, CDC42BPG, SNAPC4, ACVR1C, FFAR1, NRG2, CLTA, TRPM5, PIM2, ZNF593, ZNF25, CCDC163, MAT1A, CCDC85B, RUFY2, L2HGDH, NBPF10, ADGRG6,
FBXL13, ASF1A, EHBP1L1, SCARA5, EPPIN, STAG3L4, KITLG, GIT1, SUGT1P3, ICAM1, GJC3, MYCN, MIR2861, MIR193A, CASKIN1, EDEM2, DECR1, ZNF765, COX7B, VCF1, CCDC69, PLA2G1B, EEF1AKMT2, TEX261, SETDB2,
PTPRU, DAGLA, ITGA3, ZEB2, ISG20L2, DGAT1, LRFN2, PCDHGA3, INPP5F, TBC1D9B, EFNA4, CREB3L4, DFFB, EIF2D, TCF12, RPL27, AJUBA, COL8A2, REEP5, TUFM, CDC20B, MERTK, PTPN14, TUBG1, IFI35,
ZMIZ1, NTS, LIMK2, NPR1, PRIM2, LIN54, ODAD4, WBP2, CCL27, CEMIP, KCNK5, NCBP2, LMTK2, ALOX12P2, GNAT1, MCM3, BATF2, SGPP1, CDS2, MIS18BP1, TTPAL, ATMIN, IPO9, PRR23B, CSTF3,
SF3A3, POU5F2, SLC29A3, FAM66D, TPTE2P1, KIF1B, MIR4521, MIR4323, PTPN6, PLEKHG4, CD300LB, TLR1, SLC39A1, NIPAL3, CDK14, OLFML2A, PPIF, CBX6, SRGAP1, LIMD2, LCE3A, TONSL, PIK3IP1, NOG, ELFN2,
DCAF1, MIPEP, ERBB3, GFI1B, ZC4H2, ANKRD39, VCF2, MARVELD2, KCNQ3, TMX4, BATF3, CLUL1, ITGB3, ELL3, TMEM50B, CATSPER4, CA14, DHRS3, ATP6V1G2, ARPC3, YDJC, INSRR, ARL2, PINK1, REXO1,
TRIB3, MRPL39, RNF207, CST9, TTC32, MOB3A, STYK1, MTNR1A, UBE2O, MYO5B, ZNF142, PLXNA2, GAB2, TMOD4, GPCPD1, KIF21A, TBC1D2, KDM3B, SAA3P, GHRLOS, DDX20, SGF29, RGS20, RRAGA, RPRM,
PPIL4, EDN1, RPLP0, TMEM198, CAV1, BPNT1, SCO2, DENR, EID2, ZNF627, ELF3, DNLZ, C1R, MEAF6, FAF1, KRI1, CPNE3, SPAST, PSMG2, DPY19L1, CEP85, SLC25A37, NDUFB6, ANXA2P2, PPIB,
NOC3L, SEMA5B, TMC4, GCHFR, PSMC4, CENPS, CDKL4, PRSS56, MYCNOS, MMACHC, ADAMTS16, YTHDC2, C1RL, KIF20B, KCNIP2, SOX2, VPS37D, GUSBP2, COX15, NUS1, NIP7, ZNF783, TRA2B, CLOCK, SFTPA1,
TIPRL, ANKRD6, ZSCAN20, DYNLL1, MIR3131, ADORA2B, HOXA9, AK9, ROBO3, EIF1B, C1GALT1, PBLD, SPOCK1, BRPF3, ENDOG, CCDC107, APBA1, MAT2A, NFKBIA, RTN4R, PDGFRL, HNRNPU, TMBIM4, ALPL, MAML2,
ZFP14, POP5, GPR142, PRKCQ, OXTR, GGT7, FXYD7, ARRDC3, PABIR1, RAX, KLF14, CASP8, ZCCHC8, LYL1, ANKRD46, PPP1CA, COG2, CCZ1, PDZD9, TMEM242, KIF27, MIR375, DOK2, BNIP1, THBS3,
NUDT3, PCDHB10, MIR3158-1, FAM47E-STBD1, RBM17, PAFAH2, NMT2, CPS1-IT1, KNL1, SIRT5, GH1, HAUS7, ZC3HAV1, SNAR-H, PRNT, SNAPC5, COL22A1, TMEM114, FCHSD2, ZBTB11, LRRC45, SMCP, EEF1A2, COG8, CDC37L1,
CCDC124, RASIP1, HGFAC, SPAG1, TOMM22, P2RY2, ACKR3, FBXO4, ARHGAP27, ERP29, SCG2, SLC7A6, ZNF280A, ANTKMT, MIR4761, TRIP10, STAG1, PPP6C, CTNNA3, GPSM2, SLC9A5, SCARNA2, VPS4A, MAPKBP1, TSC22D3,
ECE2, DENND1C, SLC9A4, RILP, PARK7, CDC27, LBX2, FBXW5, IDUA, ZAR1L, FAM177B, ZNF778, CDK5RAP3, PHTF2, SLC19A1, SUGT1, MIR1915, SAE1, TBC1D25, GALNT4, NAA20, PHAX, ATP6V0CP3, METAP1, DOCK3,
ACCS, SLC25A44, PCDHB11, ATXN7L3B, SNORA71E, MIR1245A, TUBB2A, TMEM102, PRRC2C, TTC13, GSTA4, CDCA8, RRS1
